peptide hormone processing
Homo sapiens, Harmonizome dataset GO Biological Process Annotations 2025

The generation of a mature peptide hormone by posttranslational processing of a prohormone. (Gene Ontology, GO_0016486)

Link: http://amigo.geneontology.org/amigo/term/GO:0016486
Set type: biological process
Association: gene-biological process associations from curated gene annotations
Measurement: association by literature curation

Genes (31):
ACE, ACE2, ATP6AP2, BACE2, BCHE, CMA1, CORIN, CTSG, CTSL, CTSZ, DPP4, ECE1, EEF1AKMT4-ECE2, ENPEP, ERO1B, FURIN, KCTD11, MBOAT4, MEP1A, P4HB, PCSK1, PCSK2, PCSK4, PCSK5, PCSK6,
PCSK7, PLA2G7, SCG5, SLC30A5, SLC30A8, YIPF5
